Organism: Candida albicans SC5314
Source: Candida Genome Database phenotype annotations

Genes whose perturbation gives this phenotype (1):
- CAP1 (DNA-binding transcription factor): activation, aneuploid, classical genetics PMID:9922230; null, homozygous diploid, classical genetics PMID:9922230

Phenotype: resistance to chemicals: increased (4-nitroquinoline N-oxide)
Parent terms: is a resistance to chemicals: increased
